Organism: Danio rerio
Source: ZFIN single-gene phenotypes, by affected structure or process
Aspect: zebrafish anatomy

Genes whose perturbation gives this phenotype (4):
- dnmt1 (DNA methyltransferase 1): (decreased amount) dnmt1<t25501/t25501> ZDB-PUB-200626-19
- cftr (CF transmembrane conductance regulator): (decreased amount) cftr<scu102/scu102> ZDB-PUB-210506-7
- rag2 (recombination activating gene 2): (has fewer parts of type epithelial cell) rag2<fb101/fb101> (AB) ZDB-PUB-140722-20
- fam76b (family with sequence similarity 76 member B): (cell decreased amount) fam76b<zf4124/zf4124> (TU) ZDB-PUB-231015-70

Phenotype: thymic epithelium
Epithelium within the thymus where lymphocytes mature.  Cells of the thymic epithelium have cytoplasm that appear devoid of most membrane bound organelles but contain bundles of cytoplasmic filaments, and frequent desmosomes occur between these epithelial cells. There are also secretory epithelial cells that contain a  heterogeneous population of electron-dense, cytoplasmic granules and a well developed Golgi complex.   Epithelial cysts are present after 3 weeks.
Identifier: ZFA:0005779
Parent terms: is a anatomical entity; is a epithelium; part of thymus
